GO term: positive regulation of constitutive secretory pathway
Species: Canis lupus familiaris
Database: Gene Ontology annotations
Description: Any process that activates or increases the frequency, rate or extent of constitutive secretory pathway.
Identifier: GO:1903435
Synonyms: up regulation of constitutive secretory pathway; up-regulation of constitutive secretory pathway; upregulation of constitutive secretory pathway
Parent terms: is a positive regulation of exocytosis; is a regulation of constitutive secretory pathway
Regulates: positively regulates constitutive secretory pathway
Aspect: biological process
Evidence codes: IEA electronic annotation

Genes annotated directly (1):
- RAB27A (RAB27A, member RAS oncogene family): involved in, IEA
